microRNA set: activation of meiosis involved in egg activation (GO:0060466)
Species: Homo sapiens
Database: miEAA, GO Annotations indirect mature

microRNAs (10):
- hsa-miR-4325
- hsa-miR-502-3p
- hsa-miR-30c-5p
- hsa-miR-297
- hsa-miR-6867-5p
- hsa-miR-567
- hsa-miR-511-3p
- hsa-miR-223-5p
- hsa-miR-501-3p
- hsa-miR-423-5p
